UDP-N-acetylglucosamine diphosphorylase activity
Pseudomonas aeruginosa PAO1, Gene Ontology annotations

Catalysis of the reaction: N-acetyl-alpha-D-glucosamine 1-phosphate + UTP = diphosphate + UDP-N-acetyl-alpha-D-glucosamine.

Identifier: GO:0003977
Synonyms: UDP-N-acetylglucosamine pyrophosphorylase activity
Parent terms: is a uridylyltransferase activity
Aspect: molecular function
Evidence codes: IBA biological aspect of ancestor; IEA electronic annotation

Genes annotated directly (1):
- glmU (bifunctional glucosamine-1-phosphate acetyltransferase/N-acetylglucosamine-1-phosphate uridyltransferase): enables, IEA; IBA
